Highly expressed in Fibroblast embryonic
Rattus norvegicus, miEAA, Cellular miRNAome Highly expressed mature

microRNAs (10):
- rno-miR-100-5p
- rno-miR-221-3p
- rno-miR-125b-5p
- rno-miR-10a-5p
- rno-let-7i-5p
- rno-miR-127-3p
- rno-miR-222-3p
- rno-miR-148a-3p
- rno-miR-21-5p
- rno-miR-143-3p
